Disease: Ebstein malformation of the tricuspid valve
Species: Homo sapiens
Database: Orphanet rare diseases and associated genes
Description: A rare congenital cardiac anomaly characterized by downward (apical) displacement of the functional annulus, due to incomplete delamination of the septal and inferior leaflets of the tricuspid valve such that they are hinged within the right ventricle, rather than as expected at the atrioventricular junction. The anterosuperior leaflet is often abnormal (redundancy, fenestrations, tethering with abnormal subvalvar apparatus). The atrioventricular junction and the ''atrialized'' portion of the right ventricle are dilated, with variable degrees of thinning of the right ventricular wall.
Identifier: ORPHA:1880
Parent terms: is a Congenital tricuspid malformation; is a Genetic cardiac malformation

Associated genes (1):
- MYH7 (myosin heavy chain 7): disease-causing germline mutation(s), PMID:23956225
